Organism: Gallus gallus
Source: Gene Ontology annotations
Aspect: biological process
Evidence codes: IEA electronic annotation

Genes annotated directly: involved in, IEA (5):
OR51M1, LOC419080, TREM2, LOC107049066, TFPI

Further genes annotated to more specific terms (179):
A0A8V0X7S8, A0A8V0XAB0, A0A8V0XK43, A0A8V0XN90, A0A8V0ZGA5, ABCA1, ABCB1, ABHD2, ABL2, ACOD1, ACOD1L, ADAM9, ADCY3, ADCY5, ADCY6, AHR1A, AKAP8, ALDH1A2, ANKRD1, ANXA1, AQP1, AR, ARID5A, ATM, ATP1A1,
BRINP1, BRINP2, BRINP3, C1orf116, CACTIN, CASP7, CD14, CD180, CD200, CDC73, CFTR, CHMP5, CRHBP, CTR9, CXCL13, CXCL13L3, DAB2IP, DDX17, DDX5, DGAT2, DGKQ, EGFR, EPHA3, ESR1, ESR2,
ESRRB, ESRRG, EXFABP, FAM107A, FAM210B, FES, FFAR2L7, GFI1, GNAI1, GPER1, GPLD1, GPR155, GR42L6, HMGB2, HNF4beta, HNRNPU, HTRA2, IL10, IL18, IL1B, IL8L1, IL8L2, INSIG1, INSIG2, IRAK2,
JAK2, KCNK10, KDM3A, KDM4C, KLF9, LCOR, LOC107049761, LOC107051813, LOC107055388, LOC112531231, LOC112531260, LOC121107853, LOC419276, LOC430746, LRP6, LY96, MED1, MGST1, MYOD1, MYOG, NCOA3, NEDD4, NEUROD1, NFE2L1, NFKB1,
NFKBIB, NFKBIZ, NKX3-1, NR1D1, NR1H3, NR1H4, NR3C1, NRIP1, OSBPL7, OSR1, PAF1, PAQR7, PAQR8, PARK7, PCASP1, PCK1, PCK2, PDCD4, PDE3A, PDK4, PGR, PID1, PIM1, POU4F1, POU4F2,
PPARA, PPARGC1B, PPM1E, PTAFR, PTCH1, PTGER2, PTK2B, PTK7, RAMP3, RARA, RELA, REST, RET, RWDD1, RXRA, RXRG, SBNO2, SCARB1, SFRP1, SHPK, SLC5A5, SMO, SNW1, SOX9, SPP1,
SRC, SSTR5, STAP1, STRA8, TESC, TFAP4, TLR4, TMF1, TNFAIP3, TNIP1, TNIP2, TNIP3, TRAF6, TRIP4, TWF2, UBE3A, UBR5, URI1, VDR, VIM, VPS54, WBP2, WNT7B, YWHAH, ZC3H12A,
ZDHHC7, ZFP36L2, ZMIZ1, ZNF703

GO term: cellular response to lipid
Any process that results in a change in state or activity of a cell (in terms of movement, secretion, enzyme production, gene expression, etc.) as a result of a lipid stimulus.
Identifier: GO:0071396
Parent terms: is a response to lipid; is a cellular response to chemical stimulus
Child terms with annotated genes: cellular response to sterol (9); cellular response to lipopolysaccharide (54); cellular response to retinoic acid (21); cellular response to vitamin D (5); cellular response to prostaglandin stimulus (5); cellular response to steroid hormone stimulus (56); cellular response to estradiol stimulus (15); cellular response to testosterone stimulus (2); cellular response to fatty acid (15); cellular response to triglyceride (1); cellular response to lipid hydroperoxide (1); cellular response to bile acid (3); cellular response to forskolin (7); cellular response to phorbol 13-acetate 12-myristate (1)
